Organism: Candida albicans SC5314
Source: Candida Genome Database phenotype annotations

Genes whose perturbation gives this phenotype (1):
- HMX1 (Hmx1p): null, homozygous diploid, classical genetics PMID:12634327

Phenotype: utilization of iron source: decreased (hemin)
Parent terms: is a utilization of iron source: decreased
